Organism: Saccharomyces cerevisiae S288C
Source: Gene Ontology annotations
Aspect: molecular function
Evidence codes: IDA direct assay

Genes annotated directly (1):
- PIB2 (Pib2p): enables, IDA (part of positive regulation of TORC1 signaling; has input L-glutamine) PMID:34535752; IDA (part of positive regulation of TORC1 signaling; has input L-cysteine) PMID:38127619

GO term: amino acid sensor activity
Binding to and responding, e.g. by conformational change, to changes in the cellular level of an amino acid.
Identifier: GO:0140785
Synonyms: amino acid sensing activity
Parent terms: is a molecular sensor activity
